GABA(A) receptor alpha-5 (GABRA5)
Therapeutic Target Database, successful target

Gene: GABRA5
Synonyms: GABRA5; GABAA alpha 5; GABA-A alpha-5
Class: Ligand-gated ion channel
Function: GABA, the major inhibitory neurotransmitter in the vertebrate brain, mediates neuronal inhibition by binding to the GABA/benzodiazepine receptor and opening an integral chloride channel.

Drugs by highest clinical status
Approved: Flumazenil (modulator (allosteric modulator))
Phase 2: Basmisanil (modulator); GSK683699 (inhibitor)
Phase 1: RG-7816 (modulator)
Investigative: RY024 (modulator (allosteric modulator)); [3H]RY80 (modulator); [3H]L655708 (modulator (allosteric modulator)); HT-2678 (agonist); tetrahydrodeoxycorticosterone (modulator (allosteric modulator)); alpha3IA (modulator (allosteric modulator)); alpha5IA (modulator (allosteric modulator)); [18F]fluoroethylflumazenil (modulator (allosteric modulator)); DMCM (modulator (allosteric modulator)); TP003 (modulator (allosteric modulator)); [35S]TBPS (blocker (channel blocker)); 3-Ethoxy-9H-beta-carboline (inhibitor); 9H-beta-Carboline-3-carboxylic acid ethyl ester (inhibitor); Beta-Carboline-3-carboxylic acid t-butyl ester (inhibitor); Barbituric acid derivative (inhibitor); 3-Butoxy-9H-beta-carboline (inhibitor); 3-Propoxy-9H-beta-carboline (inhibitor); 3-(3-Methyl-butoxy)-9H-beta-carboline (inhibitor); 3-Isobutoxy-9H-beta-carboline (inhibitor); Sec-butyl 9H-pyrido[3,4-b]indole-3-carboxylate (inhibitor); Ethyl 6-iodo-9H-pyrido[3,4-b]indole-3-carboxylate (inhibitor); Ro-4938581 (inhibitor); L-655708 (inhibitor); 3-(hexa-1,3-dienyloxy)-9H-pyrido[3,4-b]indole (inhibitor); 3-(benzyloxy)-9H-pyrido[3,4-b]indole (inhibitor); CI-218872 (inhibitor); 5-[(1R)-1-ammonioethyl]isoxazol-3-olate (inhibitor); (2E,4S)-4-ammoniopent-2-enoate (inhibitor); (4R)-4-ammoniopentanoate (inhibitor); (4S)-4-ammoniopentanoate (inhibitor); 5-[(1S)-1-ammonioethyl]isoxazol-3-olate (inhibitor); piperidine-4-sulphonic acid (agonist); Ro-15-3505 (inhibitor); isonipecotic acid (agonist); [3H]Ro154513 (inhibitor); [3H]CGS8216 (modulator (allosteric modulator)); AMENTOFLAVONE (inhibitor); TBPS (blocker (channel blocker))
